phimosis
Rattus norvegicus, Rat Genome Database disease ontology annotations

A condition in which the FORESKIN cannot be retracted to reveal the GLANS PENIS. It is due to tightness or narrowing of the foreskin opening.

Identifier: DOID:2712
Synonyms: Phimoses; tight foreskin; tight frenulum
Parent terms: is a penile disease
Evidence codes: ISO sequence orthology

Genes annotated directly (6):
- Champ1 (chromosome alignment maintaining phosphoprotein 1): ISO from ClinVar PMID:23020937
- Cic (capicua transcriptional repressor): ISO from ClinVar PMID:25741868
- Fgfr2 (fibroblast growth factor receptor 2): ISO from ClinVar PMID:10067911
- Foxg1 (forkhead box G1): ISO from ClinVar PMID:19578037
- Spop (speckle type BTB/POZ protein): ISO from ClinVar PMID:25741868
- Tp63 (tumor protein p63): ISO from ClinVar PMID:25741868
